histidine metabolism disease
Homo sapiens, Harmonizome dataset DISEASES Text-mining Gene-Disease Association Evidence Scores

An amino acid metabolic disorder that involves deficiency in histidine. (Human Disease Ontology, DOID_9265)

Set type: disease
Association: gene-disease associations from automated text-mining of biomedical literature
Measurement: association by text-mining

Genes (15):
HAL, CYP11A1, SLC7A5P2, ADSL, KIF21A, QDPR, NT5E, CS, TRIM37, PAH, PKLR, MMD, CAT, PKM, SOD2
